Organism: Rattus norvegicus
Source: Rat Genome Database disease ontology annotations
Evidence codes: ISO sequence orthology; ISS sequence or structural similarity

Genes annotated directly (1):
- Nlrp3 (NLR family, pyrin domain containing 3): ISO from OMIM; ISO from ClinVar PMID:11687797; ISS from MouseDO

Disease: familial cold autoinflammatory syndrome 1
A familial cold autoinflammatory syndrome characterized by autosomal dominant inheritance that has material basis in heterozygous mutation in the NLRP gene on chromosome 1q44.
Identifier: DOID:0090062
Synonyms: CAPS1; CRYOPYRIN-ASSOCIATED PERIODIC SYNDROME 1; FCAS1
Parent terms: is a autosomal dominant disease; is a familial cold autoinflammatory syndrome
